GO term: protein de-2-hydroxyisobutyrylase activity
Species: Mus musculus
Database: Gene Ontology annotations
Description: Catalysis of the reaction: H2O + N6-(2-hydroxyisobutanoyl)-L-lysyl-[protein] = 2-hydroxy-2-methylpropanoate + L-lysyl-[protein].
Identifier: GO:0160010
Parent terms: is a hydrolase activity, acting on carbon-nitrogen (but not peptide) bonds, in linear amides
Aspect: molecular function
Evidence codes: IEA electronic annotation; ISO sequence orthology; ISS sequence or structural similarity

Genes annotated directly (2):
- Hdac2 (histone deacetylase 2): enables, ISS; IEA; ISO
- Hdac3 (histone deacetylase 3): enables, ISS; IEA; ISO
